Gene list: Echovirus 9 strain Hill polyprotein region 1
Species: Homo sapiens
Database: Enrichr library Virus-Host PPI P-HIPSTer 2020
Set type: human proteins that interact, or are predicted to interact, with a virus or viral protein
Resource: http://phipster.org/

Genes (15):
SQSTM1, ATM, UBC, UBD, SRC, GRB2, STAT3, CUL3, CMAS, STAT1, EGFR, HLA-DMA, NMT1, B2M, SUMO1
